metalloexopeptidase activity
Saccharomyces cerevisiae S288C, Gene Ontology annotations

Catalysis of the hydrolysis of a peptide bond not more than three residues from the N- or C-terminus of a polypeptide chain by a mechanism in which water acts as a nucleophile, one or two metal ions hold the water molecule in place, and charged amino acid side chains are ligands for the metal ions.

Identifier: GO:0008235
Parent terms: is a metallopeptidase activity; is a exopeptidase activity
Child terms with annotated genes: metallocarboxypeptidase activity (2); metalloaminopeptidase activity (10); metallodipeptidase activity (1)
Aspect: molecular function
Evidence codes: IBA biological aspect of ancestor; IEA electronic annotation

Genes annotated directly (1):
- MAP2 (methionine aminopeptidase): enables, IBA

Genes annotated directly: enables, IEA (4):
- APE3 (aminopeptidase Y)
- YDR415C (putative aminopeptidase)
- YOL057W (dipeptidyl-peptidase III)
- PFF1 (Pff1p)

Further genes annotated to more specific terms (12):
- AAP1 (arginine/alanine aminopeptidase)
- APE1 (metalloaminopeptidase APE1)
- APE2 (metallo-aminopeptidase)
- APE4 (aspartyl aminopeptidase)
- CPS1 (Gly-Xaa carboxypeptidase)
- DUG1 (metallodipeptidase)
- FRA1 (aminopeptidase P)
- ICP55 (aminopeptidase)
- MAP1 (methionine aminopeptidase MAP1)
- TMA108 (Tma108p)
- YFR006W (putative Xaa-Pro dipeptidase)
- YOL153C (pseudo)
